Organism: Homo sapiens
Source: Harmonizome dataset GeneSigDB Published Gene Signatures
Set type: PubMedID
Association: gene-PubMedID associations by PubMedID of publication reporting gene signature
Measurement: association by data aggregation

Genes (19):
PDGFRA, PCDH9, MAL, S100A10, OLIG2, PMP22, APLP2, MAGEA6, CDH10, PTPRZ1, SELENOP, AKT1S1, MITF, ENC1, KIT, CHN1, SDCBP, CD63, EMP1

Gene set: 17409456-Table4
Study: PMID:17409456
Link: http://genesigdb.org/genesigdb/signaturedetail.jsp?signatureId=17409456-Table4
